Curated Gene Ontology annotations of one organism
Evidence codes: IEP expression pattern; IPI physical interaction; ISS sequence or structural similarity; NAS non-traceable author statement; ND no data

cellular_component (cellular component, GO:0005575)
- RPS14 (Small ribosomal subunit protein uS11): is active in, ND

cytoplasm (cellular component, GO:0005737)
- F5A6E9 (Triosephosphate isomerase): located in, ISS

plasma membrane (cellular component, GO:0005886)
- RHO (Rhodopsin): located in, ISS

biological_process (biological process, GO:0008150)
- RPS14: involved in, ND

glyceraldehyde-3-phosphate biosynthetic process (biological process, GO:0046166)
- F5A6E9: involved in, ISS

methylglyoxal biosynthetic process (biological process, GO:0019242)
- F5A6E9: involved in, ISS

muscle system process (biological process, GO:0003012)
- MLC1 (Myosin light chain 1): involved in, IEP PMID:26083097

ATP binding (molecular function, GO:0005524)
- H6VGI2 (Arginine kinase Pro c 2.0101): enables, ISS

ATP hydrolysis activity (molecular function, GO:0016887)
- P45521 (Actin): enables, ISS

arginine binding (molecular function, GO:0034618)
- H6VGI2: enables, ISS

arginine kinase activity (molecular function, GO:0004054)
- H6VGI2: enables, ISS

glutathione peroxidase activity (molecular function, GO:0004602)
- GPx (Glutathione peroxidase): enables, ISS

methylglyoxal synthase activity (molecular function, GO:0008929)
- F5A6E9: enables, ISS

molecular_function (molecular function, GO:0003674)
- RPS14: enables, ND

neuropeptide hormone activity (molecular function, GO:0005184)
- Q9NL83 (Orcokinin peptides type A): enables, NAS PMID:10753578
- Q9NL82 (Orcokinin peptides type B): enables, NAS PMID:10753578

protein binding (molecular function, GO:0005515)
- P45521: enables, IPI with UniProtKB:Q91CG6 PMID:15866074

protein homodimerization activity (molecular function, GO:0042803)
- F5A6E9: enables, ISS

triose-phosphate isomerase activity (molecular function, GO:0004807)
- F5A6E9: enables, ISS

Organism: Procambarus clarkii
